Organism: Homo sapiens
Source: Harmonizome dataset GO Molecular Function Annotations
Set type: molecular function
Association: gene-molecular function associations from curated gene annotations
Measurement: association by literature curation

Genes (7):
PIK3C2A, PIK3C2B, PIK3C2G, PIK3CA, PIK3CB, PIK3CD, PIK3CG

Gene list: 1-phosphatidylinositol-4-phosphate 3-kinase activity
Catalysis of the reaction: 1-phosphatidyl-1D-myo-inositol 4-phosphate + ATP = 1-phosphatidyl-1D-myo-inositol 3,4-bisphosphate + ADP + 2 H(+). (Gene Ontology, GO_0035005)
Link: http://amigo.geneontology.org/amigo/term/GO:0035005
